FEMORAL NECK BONE MINERAL DENSITY
Homo sapiens, Enrichr library GWAS Catalog 2025

Set type: genes mapped to variants associated with a trait
Resource: https://www.ebi.ac.uk/gwas

Genes (68):
- ABCF2 (ATP binding cassette subfamily F member 2)
- ANAPC1 (anaphase promoting complex subunit 1)
- ARHGAP1 (Rho GTPase activating protein 1)
- ARPC3 (actin related protein 2/3 complex subunit 3)
- AXIN1 (axin 1)
- CDKAL1 (CDKAL1 threonylcarbamoyladenosine tRNA methylthiotransferase)
- CEP135 (centrosomal protein 135)
- COL11A1 (collagen type XI alpha 1 chain)
- CPN1 (carboxypeptidase N subunit 1)
- CSRNP3 (cysteine and serine rich nuclear protein 3)
- CTNNB1 (catenin beta 1)
- CYLD (CYLD lysine 63 deubiquitinase)
- DNM3 (dynamin 3)
- EN1 (engrailed homeobox 1)
- ENPP6 (ectonucleotide pyrophosphatase/phosphodiesterase 6)
- ESPL1 (extra spindle pole bodies like 1, separase)
- FGFRL1 (fibroblast growth factor receptor like 1)
- FJX1 (four-jointed box kinase 1)
- FOXL1 (forkhead box L1)
- FUBP3 (far upstream element binding protein 3)
- GRB10 (growth factor receptor bound protein 10)
- GYPA (glycophorin A (MNS blood group))
- HHIP (hedgehog interacting protein)
- HROB (homologous recombination factor with OB-fold)
- KCNU1 (potassium calcium-activated channel subfamily U member 1)
- KLHL42 (kelch like family member 42)
- LRP5 (LDL receptor related protein 5)
- MACROD2 (mono-ADP ribosylhydrolase 2)
- MARK3 (microtubule affinity regulating kinase 3)
- MBL2 (mannose binding lectin 2)
- MC2R (melanocortin 2 receptor)
- MC4R (melanocortin 4 receptor)
- MEF2C (myocyte enhancer factor 2C)
- MIMS1 (mitochondrial inner membrane structural 1)
- MYLIP (myosin regulatory light chain interacting protein)
- NFATC1 (nuclear factor of activated T cells 1)
- NTAN1 (N-terminal asparagine amidase)
- OSBPL2 (oxysterol binding protein like 2)
- PKDCC (protein kinase domain containing, cytoplasmic)
- PKIA (cAMP-dependent protein kinase inhibitor alpha)
- PLEKHA1 (pleckstrin homology domain containing A1)
- PTX4 (pentraxin 4)
- RAP1B (RAP1B, member of RAS oncogene family)
- RERE (arginine-glutamic acid dipeptide repeats)
- RHPN2 (rhophilin Rho GTPase binding protein 2)
- RPS6KA5 (ribosomal protein S6 kinase A5)
- RSPH14 (radial spoke head 14 homolog)
- RSPO3 (R-spondin 3)
- SALL1 (spalt like transcription factor 1)
- SCYL1 (SCY1 like pseudokinase 1)
- SFMBT2 (Scm like with four mbt domains 2)
- SLC25A13 (solute carrier family 25 member 13)
- SMAD3 (SMAD family member 3)
- SMG6 (SMG6 nonsense mediated mRNA decay factor)
- SOST (sclerostin)
- SOX6 (SRY-box transcription factor 6)
- SOX9 (SRY-box transcription factor 9)
- TMCO5A (transmembrane and coiled-coil domains 5A)
- TMEM263 (transmembrane protein 263)
- TNFRSF11A (TNF receptor superfamily member 11a)
- TNFRSF11B (TNF receptor superfamily member 11b)
- USF3 (upstream transcription factor family member 3)
- WLS (Wnt ligand secretion mediator)
- WNT16 (Wnt family member 16)
- XKR9 (XK related 9)
- ZBTB40 (zinc finger and BTB domain containing 40)
- ZKSCAN5 (zinc finger with KRAB and SCAN domains 5)
- ZNF408 (zinc finger protein 408)
